Organism: Homo sapiens
Source: Harmonizome dataset GeneRIF Biological Term Annotations
Set type: biological term
Association: gene-biological term associations from literature-supported statements describing functions of genes
Measurement: association by literature curation

Genes (9):
ABCB1, ABCC1, ABCC2, ABCC3, IL10, PGA5, PGC, TGFB1, TLR7

Gene set: ome
